delta5
Homo sapiens, Harmonizome dataset GeneRIF Biological Term Annotations

Set type: biological term
Association: gene-biological term associations from literature-supported statements describing functions of genes
Measurement: association by literature curation

Genes (8):
SREBF1, ESR1, FADS1, PPARA, ELOVL6, TFAM, SCD, FADS2
